# AR (part 2 of 3)

Organism: Homo sapiens
Source: Harmonizome dataset ChEA Transcription Factor Targets
Set type: transcription factor
Association: target gene-transcription factor associations from low-throughput or high-throughput transcription factor functional studies
Measurement: association by data aggregation

androgen receptor. The androgen receptor gene is more than 90 kb long and codes for a protein that has 3 major functional domains: the N-terminal domain, DNA-binding domain, and androgen-binding domain. The protein functions as a steroid-hormone activated transcription factor. Upon binding the hormone ligand, the receptor dissociates from accessory proteins, translocates into the nucleus, dimerizes, and then stimulates transcription of androgen responsive genes. This gene contains 2 polymorphic trinucleotide repeat segments that encode polyglutamine and polyglycine tracts in the N-terminal transactivation domain of its protein. Expansion of the polyglutamine tract causes spinal bulbar muscular atrophy (Kennedy disease). Mutations in this gene are also associated with complete androgen insensitivity (CAIS). Two alternatively spliced variants encoding distinct isoforms have been described. [provided by RefSeq, Jul 2008] (NCBI Entrez Gene Database, 367)

Genes, continued:
BAG1, SNRPF, FAM149A, DGKG, LCN1, ZCCHC2, SKINT1L, KCNT1, HS3ST5, ZEB2, NBPF1, HERPUD2, GLUD1, AADACL2, CLPB, NTHL1, SPOCK1, KRABD4, CDK13, HMGN2P46, GALNT14, NFIC, KIFBP, COL28A1, CCNA1,
FBXL4, MAP1LC3B2, MPZL1, SCHIP1, PSG8, CTSL3P, CELSR1, TAC3, FGA, CKAP5, TET1, ZFAND2A, SERPINC1, OR6W1P, SPDYE5, TUBB2B, MGLL, CPNE5, LRGUK, IFT81, OPLAH, MECP2, TYSND1, MYF5, DCDC2,
GRIK5, VNN2, OR10J1, TRIM31, UBASH3A, STRBP, NRCAM, WWOX, GARRE1, MAPK8IP2, CAMK2N2, LINC01555, PITPNM2, TAF4, PDGFA, ARL13A, RPL22L1, FCF1, LINGO1, CHMP1B, NKX2-6, ADIG, CD7, OPRK1, INTS7,
RTCA, AFAP1L2, KIAA0319L, BHMT2, BRD8, SH3TC2, ZNRF4, NOS1AP, KLHL31, FBXW11, AAA1, FTH1, DIRAS2, CTNNA3, DPYSL2, MON2, SAMD8, RAB18, MAGED4, LDHAL6B, ZNF610, ASTN2, TMEM72, LURAP1L, PGRMC1,
RPS3, POU2F2, VN1R2, CTNND1, FGF12, SH2D4A, BMPR1B, SMC2, TTC21A, SCAP, LPP, CCDC171, MAF, NDRG1, DARS1, CALML5, RNF34, ARIH1, HMGN1, RTL4, CETN4P, SGPP1, SELENOP, TMEM161B, ZIM2,
DCLRE1B, DVL3, SLC9A7, DEPDC7, DMC1, ZHX3, SULT1C4, TMEM252, ELAVL3, MFNG, CWC22, SUFU, RAI1, YWHAH-AS1, RXFP1, STATH, UCP1, TEX36, VSIG4, ANKRD9, XRCC6, CRIM1, MIR32, CRY1, NAALADL2,
AKAP5, DYSF, CDYL, ANKRD30A, SIDT1, FEN1, SYT2, CHPF2, HAND2, TM4SF20, GRIN3A, PCBD2, CEP112, KIF23, FSTL1, MTIF3, LIG1, ZNF462, WWTR1, MSX2, FOXB2, QTGAL, CCDC181, ABHD5, GMDS,
SNX12, ATP6V0D1, CENPO, LANCL2, FBXL17, STOM, ZBTB26, TSPAN6, GAP43, MIR632, KPNA6, SCP2, SDCCAG8, SMG5, AMN1, HTR1D, PLCG2, KLHL20, NAV1, GBP6, COL23A1, MGAT4A, CHSY1, KLF9, PPP6R1,
OR10S1, APPBP2, C10orf71, ZC2HC1C, RHOBTB2, CLTC, ASCL1, OR9Q1, ENPP7, CRYZL1, CALB1, GFRA1, C15orf40, MFSD2B, DYRK2, MAPRE1, STXBP6, SLC5A12, LINC00518, CBX4, NUBP1, LETM1, TBCE, SRGAP3, ETF1,
ELAPOR1, LIM2, SNTG1, EPHB4, CNGB3, TOX, CCDC38, TG, LRRC36, XRCC1, MIR383, RALGAPB, KCNA2, ZNF202, CNTNAP5, SLC5A9, ANGPT1, OTUD7A, ACAA1, CLIP2, TSPAN14, BRINP3, SLC39A6, RNF213, ADGRF3,
FLNB, FAM114A1, SLC25A17, LOXL4, ATM, PDE8B, IFT56, PEBP4, KTN1-AS1, SPAG6, ARB2A, HNRNPR, PGK2, CSAD, ANXA2P1, SHC3, KCTD3, BCAS3, FIBP, DRGX, GSG1, KLHDC7A, LEKR1, SAMD11, GNA12,
APLNR, SCARA5, CHST13, ESRP1, RAB11B, PICALM, ACIN1, CCN6, SLC8A1, GABBR2, ENY2, FHOD3, ATF7IP2, FAXDC2, ALAS2, KDR, YY1, KCNK9, TRAM2, SQOR, VTCN1, PSMA5, OR8B12, TBX2, POC1A,
SMG6, ANKRD55, NACC2, FGD1, AGR3, NGLY1, PIP, TRIQK, CLU, FABP5, FRMD6, BBOX1, CSRNP1, SNORA38B, SYNGAP1, CCNE1, HAMP, WWP2, PADI6, ANLN, ZNF397, WDR4, USP9X, NUGGC, CFAP47,
GRK3, MORC1, POU3F1, APBA1, ZNF222, TBC1D9, TBC1D24, PSMD9, DAPL1, TLR8, TSNAXIP1, OTUD7B, FLJ46838, TFAP2A, LCOR, KSR2, ALG2, VEZT, MB21D2, FEZF2, SOCS6, KCNJ2, NOD1, COMMD10, ABCB5,
RNF222, CDK7, CAV1, GPR87, ZPBP2, TXK, GTF2H3, UGT2B7, CFAP141, ROBO1, PHF21B, JMJD7-PLA2G4B, GNG7, SPRR2C, MCM6, MAP6, TSPAN8, GNE, ABCA10, CD63, NOS2, ZNF804A, DNAH11, SSTR4, KDM4A,
RNLS, GIP, H2BC13, BLNK, FRMD5, RPS29, HRH3, ACTL7B, SAMD4A, TMC1, IGLL3P, YWHAB, MGAT3, FAM167B, EPN3, CNTN5, LOC285627, SHPK, TMEM35A, CYB5A, ADH6, CDH9, TFRC, CD82, MELK,
RPS13, ANKRD13D, TNFAIP3, PPTC7, KRT33B, FARS2, PLCG1, DLEC1, GNB4, DOCK1, ERCC8, APOC4, SULT1C2, STEAP3, CDK2, ZNF71, CYP19A1, SDR39U1, ARMC2, ALKAL2, ZFHX4, PMS1, ATP6V1G1, SMAD6, HMGXB4,
LUZP4, GNAO1, PTPRJ, SF3A1, FBXW8, CBY1, SLC25A36, ADAMTS17, KRTAP20-2, CLIP4, SLC31A2, TRIM35, MIR137, AMD1, TEX30, MYH4, PISD, SAXO5, CCDC178, C1D, VAV3, PRKN, UFM1, ATP6V0E1, IFIT1,
SYT4, TTC8, TMEM42, RASSF1, ARHGEF18, BRD4, METTL25B, PRKCB, SNORA14A, IGFBP7, ZBTB8A, SHISA3, KRT4, ZNF396, ARFGEF2, PLEKHA1, TSPO, SHF, ATXN7, GAB2, RDH14, SLK, HAS1, PAPSS1, SLC25A18,
ZFHX2, SSTR1, POP7, DAAM2, ZNF630, ACOX3, MAOA, CAAP1, OR2A7, ZNF781, SKAP1, CXCL5, CHD1, KIF13A, ERMP1, ZNF319, RWDD3, MIR623, OR52I1, PATL1, WFDC2, TCL6, COPS7A, YIPF5, KLF6,
CNRIP1, MED8, ZBP1, TMEFF2, FHAD1, SYK, CNBD1, MCM10, BBS2, TMEM134, NPEPL1, RERE, YTHDC2, PPM1A, CLCN7, ABI3, TTC22, LRRC1, AHRR, CBL, TDP1, ZNF816, CDK18, SH3TC1, ZBTB1,
ESRRG, NALF1, TBX19, GSTM2, GUCY2C, METTL17, MIRLET7I, SELENOO, SAXO6, SLITRK3, ATMIN, CWC25, SP100, GMPPA, RFC3, SCAPER, TMEM117, VPS26C, FABP12, CD86, STOX1, ZNF566, DCAF8L1, ZSCAN18, PCGEM1,
PDHB, POU1F1, SBNO2, MRPL32, MBL1P, BID, BDH1, CD1E, TMTC3, NLGN4Y, CARMIL2, DLG2, RAD51D, CNTN4, KIF5B, ACOT13, LEPROTL1, TNFAIP2, CLPP, HHIPL1, ZNF280A, EIF1AY, TMEM108, AMOTL1, KLHDC8B,
RANBP17, ACTR2, DDI2, PSEN2, MAP2K5, SRFBP1, ELF5, LMOD3, BNIP3, FOXL2, KLHL35, NKAPD1, ZBTB12, WNK2, SLC29A4, PPP1CB, GALE, PHC2, ATP2C2, MYCBPAP, GAS7, MSN, CUL5, ENPEP, KRT81,
RGS20, RAB25, DHX36, SMYD3, FTH1P3, ZFTA, BCOR, TRRAP, FYN, RBM12B-AS1, DZANK1, GABRG3, BMERB1, DSCAM, SENP7, PDCD1, VWA3A, LINC01559, VPS33A, ZDHHC6, SNORD87, MYO16, SOX2, TBC1D8, UBE2M,
WNT2, CCNF, SNHG11, UBR4, ABCC1, RESF1, ADAMTSL3, PPID, CLTB, OTOF, SNX31, ATP5MJ, TRIM7, DCN, STS, DGKD, GBF1, TOB1, ZNF337, ODF2L, LRIF1, ABLIM3, SEC24D, CST8, TWF2,
DAB2IP, TNS1, TRPA1, GMNN, CYTH1, RAB30, EPS15, TACC2, PDE9A, FMN2, ISL2, TRPM8, HYCC1, MYH10, DNAH1, RNF220, NPY1R, CEBPZ, CYP1A1, FABP9, CRYAA, VIRMA, PLEKHM3, NUP42, MPRIP,
IRX3, PKDCC, WDR26, KCNH5, IGF1R, ANXA5, KRT10, FOXN1, AKAP1, PCLAF, MOCS3, DISP1, DLL1, RNF14, MERTK, LDLRAD4, LASP1, CD79B, ELOVL3, PRKAA2, DUSP5, THRB, PRG3, CBFA2T2, SMTNL2,
TCF7L2, MACROH2A1, HOMER2, MRAP2, SCN8A, SH3PXD2B, ZBTB7A, LTAP1, MTDH, SURF4, RPRD1A, FIG4, SNORA70F, GPSM2, ELOC, ID4, EVX2, DICER1, KLHL13, GAN, PRP4K, RAB11FIP3, ART4, SLC35F4, ENOX1,
FTSJ1, VPS8, TMEM135, SNORD109B, MRC2, CBLN4, GPAM, MYPN, MDM4, RAD9A, ATP2B1, OTOL1, BRD1, CRBN, GBGT1, TRIM36, SLIT1, HLA-G, ADAMTS14, XAB2, MIR548F4, THBS2, TSGA10IP, CD209, TUT1,
ERI3, CTXN3, SASH1, KXD1, TPX2, TEDC1, SLC39A10, PCDH7, IGSF8, PAG1, PCK1, VPS41, CAMKMT, CAPG, MXD3, ZFYVE26, RALGPS2, OPN4, GYG1, WHAMMP2, XPO7, RBFOX1, MGST1, PDK4, GALNT17,
OR10K2, SNORD115-26, SUMO1P1, TNFSF18, VWA2, CTAGE4, MTPN, MEX3B, TPRKB, TXNDC17, ZKSCAN1, LINC02875, MYRIP, LMO4, SPRYD7, SH3BGRL3, PLPPR5, SSX2IP, SLC30A3, VCL, SPATA13, NDP, SOCS3, BCL11B, KCMF1,
ARLN, ALDOB, MITF, ANK3, KCNIP4, ING1, RTN2, COL4A2, UGGT1, BCORP1, RPS7, ADGRV1, NFIB, MYEF2, MIR1246, CNTFR, EEF1A2, GRIK4, SLC75A1, APOBEC3F, ABR, MDM2, TMEM37, MAP3K5, NEDD9,
LY6S-AS1, LOC100131496, HOXB3, SNRPA, MYT1L, ANKRD31, LACTB2, HSP90AB2P, ANKRD28, GSX2, NIT2, GRAMD2B, TULP3, MYCBP2, ANAPC1, NANOG, MALL, MMP24, MTX2, OPHN1, PIAS1, COPS8, TAGLN3, GRAMD4, VAMP3,
FGFR3, MKNK1, EPHA1, MINPP1, INHBB, EMCN, CA13, CYTH3, B4GALT6, APC, CLEC7A, METTL21A, MYOT, EIF2AK1, NOVA2, WDR13, CDH10, PLA2G1B, C1orf116, NXF3, TMEM229B, GIPC2, AARS2, THRAP3, RAB31,
STX18, MEGF11, TMCO4, NRP1, VDAC1, ADAM15, KLHL10, PTPN11, RTL9, HMX2, THBD, RBM33, PPP4R1, RPL7, NMD3, AKAP12, DUSP1, PIGG, ANKRD35, BTBD9, CCP110, PCF11, TF, BBX, NCK2,
EIF2AK3, MYBPH, STAM2, KDM5B, CXCR6, KCNH6, PICK1, MTM1, STIP1, NACA4P, RBL1, PRR5, MLXIPL, SGO2, TUBD1, POLQ, CEP55, TNFRSF11B, SLC22A3, UGT8, TOP1P2, PDIA5, FBXO46, SCAF8, SOX21,
SANBR, EDN1, ALDH1L2, CACNA1C, CCHCR1, TUSC1, KIAA0040, SH2D4B, AIFM1, LRRC3, C10orf88, FLJ44796, RALYL, RDM1, RP1, MCTP2, AKAP13, ZNF483, TBC1D32, FAM13A-AS1, ST14, TOPBP1, MRGPRD, NUP35, CALN1,
SPAG4, GOLGA6D, TTC38, TARS1, PIEZO2, ARHGEF10, MTMR2, EML5, OLR1, RDH11, ST3GAL3, ALG8, LOC93432, APOL3, RBM4, MED18, SESN3, FCN3, PAXBP1, SNTG2, ALG6, SERGEF, THBS1, BTN3A3, PAX7,
CXCL1, RPS6KC1, RC3H2, FYCO1, CHST1, DRD3, BMP4, CBLL2, TSC2, TRAPPC12, RNF31, ARL14, H2BC11, IGFBP2, LRTM1, OLFML1, DHFR, TSR1, ACSL6, LEP, PCTP, BRDT, PATJ, TBC1D13, CLNK,
FLOT2, OR2S2, MUC12, NFIL3, PRKCSH, ANKFN1, PDCL3, NGF, ENTREP2, C10orf90, CTNNB1, SUGCT, C17orf67, CCDC174, LGR6, RASD1, CORO2B, SCNN1A, CAP2, ELOVL7, SLX4IP, OR2F1, IFNA8, ADAMTS12, XGY2,
ABCC3, SNORA16B, OBSCN, DRG1, SKI, HOXA11, PAX2, MYH9, MSH4, ATP2B3, FBXO15, CCL4, KRT37, TMEM220, LENEP, NCKAP1L, HPSE2, FAM8A1, CDKL1, RFX3, IFNB1, PWP1, ADAM29, PRLH, ITSN2,
AKAP14, ETNK1, MS4A8, CAPS2, LCE2A, APOO, ZNF37BP, CLEC4E, ZNF683, CATSPERB, ARL13B, GSK3B, CHD6, RUNDC1, PPP2R5E, MACF1, GCFC2, ACSM3, APIP, PPP1R9B, RAB3C, GTF2A1, CFAP46, TOMM70, CIDEA,
DACT2, CORO2A, TBC1D15, FOXP4, RUSC2, LOC145837, NECAB1, CUL1, TSEN15, SLC9A8, LRRTM4, STAT1, GPR137B, GPD1L, CACNA1D, PKD1L2, MCOLN1, BCAP31, UNG, DHDH, RAB33A, SERINC3, ABCB10, MED15, ARL14EP,
POMGNT2, KBTBD8, DOCK8, OGDH, SLC2A12, PTPDC1, TOM1L1, DHRS4L1, L2HGDH, DYNC2H1, HABP2, SIN3A, MED23, MRPS31, RCL1, UBE2F, SKP2, ORC4, TMC3, STT3B, APOD, CC2D1B, STX6, GXYLT1, ROCK1,
PDE4DIP, CLASRP, APOA4, PKP2, CAVIN2, PFDN1, UQCRC1, EPHA4, MTHFD1L, KLK2, EGLN3, TSNARE1, PRUNE2, TSPAN15, SLC5A8, PHF13, MCMDC2, PALM, FAAP100, PLEKHA8, OR1L4, ZC3HAV1, PPCDC, PRPF8, PSPH,
AP4B1, ADGRL4, UHRF2, DENR, ZNF280C, MEIS2, AP3D1, EFHC1, LDLRAD2, LAPTM4B, TAC4, EFR3A, SYT1, RAB35, NOD2, TEX261, SLC4A1, IRS2, COL5A2, PTPRC, ZNF595, INSYN2B, ACAD8, TSPAN33, NDST4,
INSL6, MMP2, ENTHD1, ATXN2, NAPEPLD, NDUFAF6, MTERF1, INPP5A, MSL3B, METTL9, ALK, CCDC110, PARP4, TUSC3, ICOSLG, ATP2B2, MALSU1, RAB8A, LOC339568, SLC2A10, KCNK1, TAX1BP1, MYO6, GDI2, PHKB,
SLC22A23, AUTS2, ZSCAN23, PXK, PRDM15, CDC45, UAP1, DOLPP1, MRPS34, CCND1, FAM218A, SFXN2, LAMA1, FIGN, ZNF579, DCC, VEGFC, GPX7, MYBPC2, DCAF6, GALNT15, ERCC6, CDH22, PEX5L, SLC7A1,
AP2A1, SERPINH1, APOLTP, PMPCA, BTRC, EMC2, S100A12, TMCO1, REM1, TRAFD1, MAMLD1, ANK2, GCG, IRX2, CTTNBP2, FAM13B, NKX6-1, SYBU, HES2, GRID2, BAX, MAN1A2, SPRYD3, PSMA1, LINC00589,
BRCA2, SLC5A11, MAEA, SEC22C, HELZ, PCDH15, NEK6, TCP11L2, ST7, AP3B1, HOXD11, MIR515-2, NRIP1, SMIM20, SOCS1, SLC15A1, MSANTD2, UBE2R2, ABHD12, MIR2278, SP3, MYOF, XKR6, ELOVL4, SLC33A1,
DOCK5, CIMAP1C, WDR75, SPTA1, ABI3BP, HOXD1, PFKFB4, LRRC3B, SLC24A5, HPGDS, LZIC, KDM5A, TNFRSF21, ITIH2, ATP6V1E1, SNAR-I, CATSPER3, RALA, PMEPA1, FZD6, HLCS, NLRP2, MEDAG, ARMC3, FZD8,
IRF2BP2, HDAC4, ALDH3A2, CRCP, CCDC186, CLEC4M, CDKN2B-AS1, SLC2A13, ZNF518A, SNTN, C19orf48P, NGDN, MRGPRG-AS1, TSSC4, ZNF804B, SLC18A1, GUCA1A, MRPL48, DYM, MSTN, MTMR9, BTBD17, PGPEP1L, WDR82, FOXJ2,
IDH3A, BUB3, OXT, NEK10, RREB1, TRIP12, DZIP1, VXN, TBC1D1, ITGB1, PRMT2, FOXF1, MIR199A2, FBP1, ATRN, SIRAL1, CCPG1, CX3CR1, ATP6V1H, PGAP1, NAA35, GLRX3, NUAK2, GAD2, CAPN13,
GNLY, GLIS2, GHR, EXOC3L4, NEB, ATP10A, DCUN1D3, TENT4B, MIR181B1, LIX1, NAA40, TMEM45A, ARL4C, NCOR1P1, RNF5P1, IL21, DLEU2, GJB4, OR4D9, USP31, TNRC6A, IPO4, SEC16B, MIER1, POU2AF2,
CDHR2, CHPF, PTP4A1, ERC2, SNAPC3, BPIFA4P, PBOV1, SPRR2B, ZNF362, BFAR, TRIO, CSNK1G3, TTC17, ARMC1, UACA, ARV1, RHPN2, PCDH11X, CSF1, RAF1, CPPED1, ELMO1, POFUT4, TASP1, ZBTB43,
SFMBT1, STAU2, DPAGT1, IQSEC1, HACD4, SUPT5H, FHDC1, GTF2E2, ADAMTSL1, LHPP, OSBPL3, TBX3, MMS22L, ZNF219, SLC1A3, HTR7, ENHO, AGA, CEMIP2, HGD, PRDX6, CREG2, BCYRN1, SH3D19, ZNHIT2,
IGF2BP3, LYAR, OAS2, RFPL4B, KRT5, DSG1, WLS, CNIH3, CCDC33, B3GALT5, KDM4B, UNC13B, SNORA71D, ITPKB, SETX, GBA2, EPN2, ALDH1A2, MTR, EFNB1, TMEM102, ELAC1, FAM110B, TUBA3E, DEPDC1B,
EML6, ERN1, CABLES1, RYR1, GPR149, GUCY2D, MCPH1, EPHX4, LARS2, TMEM263, ICAM4, DDX47, NHSL3, ALDH8A1, INA, USP26, SEL1L, CHRNA7, MPPED1, DDHD1, GOLGA2P5, SNHG14, SEC61G, UCK2, ANKRD13A,
CPNE8, ST8SIA2, HOOK3, FARP1, AOAH, CHMP2B, DIPK2A, OR10G2, HORMAD2, PTX3, HSF1, ATF3, XXYLT1, SLC22A8, C6orf58, TECTB, VEGFA, FZD1, FAM120A, TP53INP1, GATA4, FNIP2, ADAMTS20, HTR2C, CCNL1,
GLTP, RPP25L, C18orf54, PLTP, PCDH17, ADAMTS7, DRAP1, OR51E2, PCDH9, RADX, SERHL, HAPLN2, ELP4, SIGLEC15, SETD1A, RIMS1, SLC25A20, PEX2, MEP1A, IRX5, CLDN3, IL37, FSIP1, KLF3, STX4,
RSBN1L, DNAJA3, ST6GALNAC3, L3HYPDH, ITGA2, ATP2B4, SNORA80B, SRP68, UGT2A3, VPS13C, CBX2, PLPP3, WNT5A, SHISA2, DHRS3, ZFP36L2, PRPS1L1, SCML1, LCE2B, TMEM198, PITPNC1, MVK, TECRL, ACTRT2, SPMIP2,
CACNB3, CDH1, RNF32, CYP3A43, OR5M11, FKBP9, DSCR8, PIK3CG, SLC38A4, ADAM7, EXOC3, LOC441204, SERP2, ADAMTS16, FRY, TEX55, RARRES1, GALNT9, CRYBG1, FAM53A, WTAP, ZNF777, PLEKHG7, AKAP8L, SORCS1,
SARS2, FANCC, IFNG, KRT18, PTCD3, SH3BP4, POFUT3, CARMIL1, CIMIP1, RABEP1, BMI1, CD69, REG1A, NBAS, DCTN6, FBXO44, TMC6, SETBP1, FSTL5, MED17, AQP12A, FGF6, CRHR1, PRKD1, SLC17A4,
TTBK1, TBC1D4, LOC100128239, VSTM5, TACR1, SPATA19, ABCC4, TNFRSF19, ADGRA3, CCDC85C, REPIN1, RAB6A, CEP83, SHMT2, ST6GAL1, PLEKHH1, FAM110C, ADRA1B, ALLC, TMEM164, CTAGE1, NR4A1, ARHGEF12, DEFB121, STARD6,
FREM3, SLC46A1, CAMK1G, MYOCD, LMO2, PRPSAP1, FBXL5, IL27, ZMAT4, GLI3, PF4V1, PSMD12, ADH4, GGA2, YTHDF2, KTN1, GBE1, KRT80, EFL1, STARD10, APCDD1, SPIC, HK3, ATXN10, SPRED2,
WASHC3, OGG1, ATIC, CBY3, TOP3B, DPP10, THUMPD2, BORA, HK2, XPNPEP1, AFG3L2, CCDC57, KDELR2, BCLAF1, CNTN3, CCSER2, HSD17B13, RYR2, SYT7, SLC19A1, CMPK2, MAFB, SGK2, SLC22A25, MIR320C1,
TCP1, MYO5A, PPEF1, CHRNB3, EPG5, SNRK, ELP3, SLC20A1, TBCK, TNK2, ECI2, IPO7, AQR, CPZ, CYB5R4, LAMA2, MIR423, P2RY1, ADK, XKR9, LMNTD2, DKK3, DKK4, CHST8, AZU1,
DGKB, SPRY2, EARS2, SNAP29, TPO, CKAP2L, SPIDR, ACTA1, ODF1, GDF9, PDZD8, CYP2S1, SYTL2, RNFT2, CLIP1, RASA1, OXER1, TFCP2L1, SNRPG, PDCD7, ZDHHC21, NTN1, WDR86, HSD17B3, OLFM3,
PODXL, MOB3B, DNER, PHLDA3, ZFYVE27, ADCK2, FAM219B, ITPRID1, ZNF660, WWC3, NELL2, PDC, SPATA21, LINC02913, GYPB, P2RY6, RAD51C, MEGF10, SLC14A1, SNORA80A, MAPK4, NCOA3, AKT3, OR56A3, KIAA1614,
MDGA1, WDR5B, UBE2MP1, CFAP61, CEACAM6, FBXL18, RNF144A, TFAP2D, DDX31, HIP1R, SLC9A6, CA12, SEC14L4, SNRPB, CISH, DYNC1I1, DIP2C, SLC7A14, PRRX2, SLFN12, EXO1, OGFOD2, SERPINA13P, GUSB, CRISPLD2,
HSPA2, EGFR, EFR3B, TMEM132C, DNAJC1, BATF, CLCA3P, TRIP11, INSIG2, KYNU, CACNA1A, TEKT4, LINC00052, MATN2, RAD18, ITPKC, POLA1, DOCK2, NYX, CMIP, PLD4, OGFR, MYO10, OR2B11, DERL1,
TTC39B, ZNF517, CRTAP, PKNOX2, HAO2, CYRIA, SGK3, LPAR3, GNB1L, ACER1, ERICH6B, GK2, WAPL, KRTAP1-5, CCDC6, NOX3, RIPOR1, OLIG3, SETD7, GTSF1, ZFPM2, CD226, RNF217-AS1, ZNF486, PCDH1,
PLIN1, PABPC3, TIFA, CYP26B1, SLC25A35, SNAI1, SYN3, PTBP2, PBK, NCEH1, IGSF11, CBR4, MINAR1, KCNJ5, HPYR1, CHMP7, SRPK2, C12orf56, OPALIN, BASP1-AS1, SAMD4B, ATAD5, PDZD4, RERGL, SHCBP1L,
PPP1R16B, COL10A1, NRXN3, TCHP, ZBTB46, PARD3, LDHA, CRB2, IL1RAP, PANK1, ENTPD6, CHKA, IQGAP1, NUP50, ZNF250, ZFP91, STARD5, BARX2, COX6A2, TREH, BNC2, PCGF3, PTER, TAS2R16, HERC2,
SFRP5, PSMA4, LAMA3, OR4D1, ARL8B, ZMAT3, KCNJ6, VPS33B, TNPO2, CDC42EP4, RFESD, RAB21, RPS6KA1, EID2B, CIBAR1, CENPP, STKLD1, SEMA6A, RECK, FHIP1B, EPAS1, SP8, RPP21, INTS4P2, ADD2,
PAM, ADSS2, PIK3R2, CCDC42, PTGER3, NUDCD3, RNF150, ADGRE1, PSMG1, CAMSAP2, DPF2, AIDA, PRDM12, ADAMTS15, DACH1, UNC93B1, CD300E, CA4, WNT3A, STEAP4, TRIM58, MED14, VPS13A, MCC, AKAP10,
TAFA2, DYNC2LI1, CTSW, TMEM138, USP20, CTIF, SCG2, ATL1, TAGLN, JAZF1, JADE2, RASL12, GALNT3, GLIPR2, XPO6, AKAP19, GRIN2A, ASCC1, PGK1, CDK2AP1, TASOR2, ZNF549, TTLL11, GP9, RAP2A,
CHRNA5, PCDHGA3, TMTC2, IL1RAPL2, LRMDA, PDE10A, RGS3, IARS1, SCN1B, TMEM33, KIAA0232, SIX4, SULF1, MACIR, CNGA1, SLC6A11, PKN1, ANKRD50, FYRD1, ASNSD1, GSPT1, MYH15, TTC21B, DYNC1I2, BANP,
CLMN, SH3RF1, TBC1D12, PLIN2, COQ7, UCHL1, ZIC3, RAB17, NLRP13, TP53RK, RPL23P8, ZFP30, EPB41L2, DMRTA1, TMEM255A, TIMM21, ETS1, RALGAPA1, EDF1, NCBP1, SLC7A6, SERPINB9, MATN4, SLCO3A1, MAST4,
BBS10, EPHB2, IFT43, KDELR1, MRPL47, HOPX, GSG1L, PIMREG, AGT, GFRA2, SNAP47, AMER2, PRIM1, ITPR2, PI15, DEFB114, CEMIP, PPIL2, FAM110A, TFEB, TJP3, HCP5, NEDD4L, CDY2B, MAD2L1,
GLRX, TNIK, DCUN1D1, TSKU, LINC01551, ZNF286A, SPAG1, POU6F1, NXPE1, CFAP96, CPNE2, IRX4, SP4, PREX2, LINC00222, RRAGD, KIF6, AP1M1, PEX1, CACNG7, CBLN2, RNF4, UBE2G1, CMTM3, PCSK5,
PDZRN3, LINC01553, C1orf94, CDH7, ABAT, PTPRR, XKR8, PTGFRN, TBC1D7, SELENON, COL6A3, RLF, MCTP1, SLC39A8, CCKAR, MTAP, AGGF1, ORC5, MECOM, CAV2, INHBC, BCL2L1, KBTBD11, PSMG4, EIF1AX,
PABPC4, CHST9, ALDH2, KLK3, CACNB2, GLIPR1L2, KLHL15, NPVF, FBXW2, STRIP1, SCLT1, SUMO1, ROMO1, DSC3, BPIFC, MKRN1, VIT, CPB1, EGFLAM, TOPORS, SNTB1, ARHGEF37, ISL1, POU5F2, ZNF365,
MIR548C, PAXIP1, CPAP, OR4N5, WAS, FERMT2, ARHGDIB, SLC30A6, EPRS1, NUTM2F, LDHB, CHRM3, INO80, FANCL, ANP32A, CAMP, SMIM14, POLA2, DNASE1, BPGM, PINX1, UVRAG, RABGGTB, CPXCR1, SERBP1

Link: http://www.ncbi.nlm.nih.gov/gene/367
